Set: MP_ABSENT_LYMPH_NODE_GERMINAL_CENTER
Species: Mus musculus
Database: MSigDB 2026.2.Mm, Mammalian Phenotype Ontology
Description: absence of the area of the lymph node secondary follicle where antigen-activated B-cell blasts are stimulated by antigens and proliferate, with the immunoglobulin genes undergoing somatic hypermutation, before the cells migrate away as plasma cells or memory cells
Exact source: MP:0008523

Members (8):
Nfkb2, Tnf, Cd40lg, Bcl6, Pou2af1, Traf2, Unc13d, Irf4
